Phenotype: abnormal protein localization to nucleus
Species: Schizosaccharomyces pombe
Database: PomBase single-locus phenotype annotations
Description: A cell phenotype in which the localization of a protein to the nucleus is abnormal.
Identifier: FYPO:0002956
Synonyms: abnormal protein localisation to nucleus
Parent terms: is a abnormal protein localization
Child terms with annotated genes: abnormal protein localization to nucleus during vegetative growth (150); abnormal protein localization to nucleus during meiosis (7); abolished protein localization to nucleus (92); decreased protein localization to nucleus (67); increased protein localization to nucleus (42); abnormal protein localization to nucleus during meiotic prophase I (5)

Genes whose perturbation gives this phenotype (1):
- dis1 (TOG/XMAP215 microtubule plus end tracking polymerase Dis1): dis1-Bam (partial_amino_acid_deletion, Not assayed or wild type, microscopy) PMID:9078390; dis1-Kpn (partial_amino_acid_deletion, Not assayed or wild type, microscopy) PMID:9078390

Further genes annotated to more specific terms (173):
acr1, ago1, alm1, alp14, alp7, amk2, apm1, ark1, atf1, bgs1, bir1, bqt4, brc1, cbf11, cbf12, ccq1, ccr1, cdc10, cdc13, cdc16, cdc17, cdc2, cds1, cdt2, cgs1,
clp1, clr4, cmk1, cnp1, cpc2, crm1, cuf2, cut11, cut15, cut3, cut8, cyr1, dcr1, dri1, dsc1, dsc2, dsc3, dsc4, dsh1, dsk1, epe1, fep1, fml1, glo1, gtr1,
gtr2, hba1, hsk1, hsp104, hub1, hus5, imp1, int6, iss10, klp5, klp6, klp9, lam2, lem2, lkh1, lsd2, lsk1, mad1, man1, mat2-Pi, mcm2, mcm4, mcm5, mcm6, mcm7,
mei2, mei3, mid1, mip1, mmi1, moc3, moe1, mrc1, mtl1, mts4, mug174, mug20, mus81, nht1, npr2, npr3, nro1, nup124, nup132, nup60, ofd1, pac1, pap1, pat1, pcf1,
pcr1, pfh1, pim1, pka1, pkd2, pli1, plo1, pmt3, pnk1, pol1, pom1, ppe1, ppr10, ppr2, ptc4, rad1, rad17, rad21, rad24, rad3, rae1, rap1, rec10, rec25, rec27,
rec8, red1, rgf1, rpn11, rps23, rpt2, rpt3, rqh1, rrp2, rrp6, rst2, saf5, sal3, sbp1, sds22, sds23, shk2, sin1, sla1, slm9, sme2, smn1, spd1, spo4, spo5,
SPOM_SPAC18G6.13, sre1, srk1, ssl3, ssp1, ssp2, sty1, swi1, swi3, taz1, top2, tor2, tpx1, trr1, trx1, ubp12, ubp15, ubp2, ump1, vps45, wat1, wis1, yip11
